Organism: Mus musculus
Source: Alliance of Genome Resources curated wild-type expression
Aspect: anatomical structure

Genes expressed here (2):
- Cdh2 (cadherin 2): (TS23, RNA in situ) PMID:21267068
- Rbm48 (RNA binding motif protein 48): (TS23, RNA in situ) PMID:21267068

Structure: C5 nucleus pulposus
Identifier: EMAPA:19429
Parent terms: is a nucleus pulposus; part of C5 intervertebral disc
